ZNF302 (zinc finger protein 302)
Homo sapiens, ChEA3 tissue library, other lower GI

Content: genes co-expressed with the factor in samples of this tissue

Co-expressed genes (300):
PRRG3, GPAA1P2, LIN52, PNPT1, GBP1P1, ZNF234, ZBTB8A, RNPC3, ZNF713, ERC2, YIPF4, NPFFR1, LRRC69, SCRG1, PROSER2, CACNG8, ZBTB25, CD200, ARID4B, EXPH5, ZNF844, MTDH, IFT54, C17orf75, TAF1D,
KLK11, LARP1B, GABPB2, ZNF383, RP11-358L22.2, C3orf62, HEPACAM, CYP1A2, BBS5, ZNF791, WHAMM, SGO2, KCNJ14, YTHDC1, ANKRD12, C4BPA, RPS6KA6, ZNF793, C5AR2, ZBTB8B, RBM39, DNAL1, USP8, ZNF431, ZNF724,
MTA3, RSPH3, SLTM, ZNF382, ZNF396, ANKRD45, MOBP, ZNF681, C2CD4B, MEMO1, KCNMB3, SHTN1, TMEM192, PRRG4, TUBD1, NEUROD2, ZNF283, ZNF101, FAM177A1, UPF2, HINT3, ZNF26, FBXO48, PPIG, ZNF556,
SMARCC1, COX18, RP11-111M22.2, MT-ND4L, ZNF273, MT-ND3, CADM1, ETFBKMT, TMEM156, OTUD7B, BBOF1, MACO1, CD28, E2F3P2, ZCCHC2, AICDA, C6orf141, EIF3J, BNIPL, POLN, PCDHA9, MPV17L, ZNF665, ZNF567, DUSP28,
SERAC1, DZANK1, RP4-569D19.5, ARB2A, TRAPPC2, SKA1, AK9, ZNF8, NEMF, DDX46, DHFR2, HEBP2, PDCD6IPP2, TBCCD1, PGBD4, ZNF321P, SPAG1, RBM25, FRMPD1, HSPA4L, AC073065.3, MAP7, FBXL20, CCDC191, SLC35E3,
EIF5B, PRXL2C, TOP1, PCBD2, SHOX, DUSP23, RSKR, ARGLU1, CTBP2, METTL21A, HRK, TSPAN10, KRT7, ZFP82, RP11-217O12.1, ZNF527, TMEM266, TMEM161B, USHBP1, RP11-345J4.5, AHI1, EDN1, AC025335.1, NETO2, SH2D3A,
FAM227A, RP11-44M6.3, GTF2IP1, DNAAF1, HS3ST1, ARHGEF35, KRCC1, RSBN1L, CMTM8, PRP4K, INHBB, ZNF620, SLC25A33, ZNF432, GATAD1, RBM22P2, CICP27, MTREX, LYRM7, LCTL, GUSBP5, IHO1, PPM1K, ADGRF1, MTO1,
RPS6KA5, MCF2L2, NCALD, VASH2, DDX52, DDX59, SRP19, PLA2G2C, ARHGAP8, RP11-2I17.1, ZNF546, DCAF4L1, ID1, AC019109.1, KIF6, RP1-34L19.1, AC074019.2, IRX3, SAG, ATP1A4, TADA2A, GPALPP1, SENP7, ZNF566, PHACTR4,
RFC1, HCAR1, RP11-346I3.2, TMEM68, FAM110D, RP5-1198O20.5, ZNF419, ZNF483, LETM2, ZNF554, KCNJ2, KIR3DX1, RPGR, ZNF506, CRPPA, NOM1, FCF1, PAX2, DCDC2, PPIL6, RP11-570L14.1, RP11-791G16.2, MEFV, RHD, PRPF38B,
PPP1R9A, CBX3, RP4-701O16.5, SGK3, GIGYF2, RSRC2, FAM133B, DYNC2I1, GCNA, KCNJ5, P2RX5-TAX1BP3, ANKRD18B, ZNF329, SRSF11, CTRC, RASEF, GPM6A, IFT56, NEK5, SLC26A8, NWD1, ST8SIA5, DNAJC25, SOX4, LCMT2,
DOCK8-AS1, ZMYND8, PCDHB1, CFAP251, TOP6BL, TIPIN, MINDY2, OPRD1, YPEL1, PPP3CA, CEP76, HRH4, AGBL2, SEC62, KIF3A, MANSC1, NUBPL, ARID4A, PLCB4, GOSR1, LRRFIP1, ARHGEF38, LRRC57, CCDC28A-AS1, ZNF7,
FGF12, SVIP, DRAXIN, GDPGP1, EXOC1, CYP3A43, MLANA, MAGI1, LIMS4, DCDC1, ZNF99, FBXO27, PLAAT3, HMGB1P5, BTBD7P1, ZMAT1, ZBTB43, RP11-1348G14.1, C5orf24, MAGIX, CLIP1, ZNF486, CCL16, KCNG4, PHYHIPL
